Gene list: Neutropenia
Species: Homo sapiens
Database: Enrichr library GeDiPNet 2023
Set type: genes associated with a disease
Resource: http://gedipnet.bicnirrh.res.in/

Genes (134):
ABCB1, ABCD4, AGA, AP3B1, AP3D1, ATRX, BCOR, BLNK, BTK, CD40, CD40LG, CD79A, CD79B, CIITA, CLPB, COG4, CSF2, CSF3, CSF3R, CXCR4, DNAJC21, DPYD, EFL1, EIF2AK3, ELANE,
ERCC2, ERCC3, FANCA, FANCC, FANCD2, FANCE, FANCG, FANCI, FCGR2B, FIP1L1, FMO3, G6PC3, GATA1, GATA2, GFI1, GINS1, GSS, GTF2E2, GTF2H5, HAX1, HBB, HOXD13, HTRA2, IFNA2, IFNG,
IGHM, IGLL1, IL1B, IL7R, IRAK4, IRF2BP2, JAGN1, KRAS, LAMTOR2, LMBRD1, LRRC8A, LYST, MAD2L2, MECOM, MMAA, MMAB, MMACHC, MMUT, MPLKIP, MSN, MTHFR, NABP1, NPM1, NRAS, NUMA1,
NUP98, PCCA, PCCB, PGM3, PIK3R1, PML, PRDX1, PRF1, PRKAR1A, RAB27A, RARA, RBSN, RECQL4, RFX5, RFXANK, RFXAP, RMRP, RNF113A, RPL11, RPL18, RPL26, RPS14, RPS17, RPS7, SAMD9L,
SBDS, SEC61A1, SF3B1, SLC35A1, SLC37A4, SLC46A1, SMARCAL1, SMARCD2, SRP54, STAT3, STAT5B, STK4, STX11, TBL1XR1, TCF3, TCIRG1, TCN2, TDP2, TERC, TERT, TET2, TFR2, TFRC, TNFRSF10A, TPMT,
UBE2A, UGT1A1, USB1, VPS13B, VPS45, WAS, WIPF1, WRAP53, ZBTB16
